# negative regulation of protein tyrosine kinase activity (GO:0061099)

Organism: Drosophila melanogaster
Source: FlyEnrichr library GO Biological Process GeneRIF
Set type: genes linked to the term through PubMed papers that mention both

Genes (24):
Ptp61F, mir-998, EcR, mop, Bap170, wdp, dpp, tay, pzg, Mkp3, Actn, et, how, ato, Rab11, dome, Pvr, eya, Hrs, hh, E2f1, hop, Egfr, mir-11
